ELF1 K562 HG19
Homo sapiens, ChEA3, ENCODE ChIP-seq library

Content: genes bound by the factor in one ENCODE ChIP-seq experiment

Putative targets (1217):
ERGIC1, TGDS, TRAPPC3, ARL6IP1, KPNA6, ABRAXAS1, TPK1, ANKH, EPG5, SDR42E1, RAB24, ANKRD13C-DT, IDI1, GEMIN8, SORD, CKLF-CMTM1, DPH2, CENPC, NBPF3, GFM1, NGLY1, QRSL1, NAA50, NFE2, UBE2F-SCLY,
MFHAS1, TRAPPC11, TRIM62, MMACHC, GZMM, APRT, DDX24, KLHL2, WDR17, DCLRE1C, CYCS, POLDIP2, NXPE3, USP38, ASRGL1, MIR4707, SMU1, CATSPERG, TTF1, GNL3L, RPS7, NACC2, WDR18, PSMA3, TIPARP,
TBC1D20, NSUN5, FBF1, DPP3, DHX34, RPS10-NUDT3, CDC42SE2, MAGEA12, TXNDC17, SLC37A4, ZFYVE1, DCTN3, UBR1, CCDC97, MTFR1, ERI3, OGG1, ZFP41, MRPS24, ABAT, TSEN2, SPIN2B, SPATA20, DNAJC14, DEPDC7,
TOLLIP, UBA3, NT5DC2, FKBP1A-SDCBP2, EIF3M, BTG3, OTUD3, LINC00265, RIDA, UBE2V1, ZNF107, CIAPIN1, FSD1, MIR4674, TLNRD1, METTL2A, SGSM3, SNRNP27, GLI4, RPS6KA4, RPS10, SUMO1P1, AP1M1, ZNF385A, UCHL3,
OXSM, RPL22L1, MPND, TATDN3, ZNF283, ZNF227, ZNF451, CMC1, HNRNPAB, DYDC1, LHFPL5, ESPL1, LRRC58, GBA1LP, DMWD, SMYD2, ATF7IP2, ZNF30, PRPF8, ZW10, MRPL46, FN3KRP, ENTPD3-AS1, PRELID2, LUC7L2,
AADAT, TBCCD1, DDX19A, HAUS5, PHF20L1, AK1, DCAF16, TMEM126A, EEF1AKMT2, AXIN1, SPIRE1, PLEKHM1P1, TUBGCP3, CIB2, LTK, CHMP1B, SLC30A9, SLC26A6, CDC73, TTC27, UBA1, SACM1L, ZNF792, BABAM1, DCDC1,
IMPACT, FRA10AC1, TMEM135, NAA38, TCEA1, SURF4, KHNYN, TBC1D9B, SPAG5, IRAK2, TATDN1, SCD, API5, HELQ, NOP10, DCAF5, NAPB, ID2, CSDE1, GBGT1, SPATA4, BRD3, NR1D2, AP1B1, MRPS11,
HBS1L, EXD2, POLR2C, SYDE2, NCAPH2, EIF3B, TRIAP1, MEAK7, AGO3, LINC00221, PEX19, SCRN2, TRIP11, DCP1B, CFAP57, ZNF142, METAP1D, ENTREP3, WWP2, GNAS-AS1, RPS3, HSDL1, PHETA1, UBE2F, RTN4IP1,
POU2F2, HSDL2, CWC15, MEF2A, CD46, ZNF264, UBE2V2, RAD21, POLD1, ASB3, TESMIN, RNFT1, IDH3B, MIR3175, HARS1, ZRSR2, FBXO6, ATP5PD, STOML1, MLH1, ACBD3, N4BP1, ZNF76, IPO9, MED25,
ZNF397, MARS2, RWDD3, LACTB2, DPAGT1, TRMT10C, PBK, COX20, LINC00200, XPR1, KIAA1143, RETSAT, DPCD, SYK, HEY2, EME2, MRPL2, RNF123, XKR7, GOLM2, NOC3L, WRAP53, HTT-AS, TFE3, TMEM39B,
ZNF582, STK16, CAMTA2, PIGH, MRPL30, ZNF485, CDT1, STAU1, NDUFA7, ANKRD46, KIF16B, SPA17, ALDH5A1, VPS37C, ZNF616, NPEPPS, RAB35, SRP9, MIR1181, MTERF1, ZNF599, NOB1, PARL, MOCOS, HAUS8,
TASP1, CCDC150, SPATA7, CSTF1, CLUHP3, CCDC124, ERF, PRPF18, IMPDH2, UHRF2, ATPAF1, CFDP1, SPRYD3, INO80E, EIF3H, DCAKD, DNAJA3, KIAA1586, ZNF614, ACSF3, SPAG8, KIF15, SAP30L-AS1, SCARNA13, NUP54,
CDK11B, SMPD1, POC1A, CDK20, ARHGAP17, ARL3, ATG4B, PAN2, RNASEH2A, CALM1, KBTBD4, CETN1, PWP1, ZNF890P, DNAH6, CTU2, MFN1, EXD3, VANGL1, NUDT9, BBS10, PML, RPS27, FNTA, SURF1,
MELK, ESD, CARD9, ACYP1, PDP2, OMA1, ARHGAP11A, RRAGA, ISG15, PLCB2, NUB1, TXNDC12, LRRC71, HSF2, CFAP43, HDHD2, NUF2, STK26, SPIN3, ALG5, RABL2A, MAST3, GNPTG, FANCC, DUS1L,
OSBPL8, NUBPL, ARHGEF1, IFT52, UNC13D, ZCRB1, TM9SF1, PSMD4, DUS4L, TMEM50B, TRNAU1AP, SLC25A3, ATOX1, WAPL, ALKBH1, UNC45A, RAB11B, ZNF35, PRDM1, ZBTB48, VPS26C, OTULIN, SRSF9, POLR2J, H2BC12,
NDUFV1, SRP14, ZNF354B, MAP3K7, BCL2L1, RBMX2, WDR35, PHOSPHO2, LTV1, PCID2, RAB6A, STEAP3, ORMDL3, FANCE, NAA11, ZBTB49, KIAA0040, MIEF1, SMUG1, METAP2, GUSBP4, USO1, ATXN7L3B, PHF13, GUSBP1,
TOMM20L, HEXB, GPATCH4, SLC30A6, SLC39A11, NOL6, TAMM41, EXOSC5, CAMLG, PSMD6, NSMCE1, NIT1, MRPL21, SMAP1, MSL3B, UCKL1, WDR24, NAE1, SPC25, CDK11A, BCCIP, HACD3, POLR2F, FAM86DP, PNRC1,
CDC37, PSMB4, MED6, MYBBP1A, GTSF1, NRDC, VPS36, CDCA5, AGBL2, NUP133, IFT88, MYSM1, POFUT3, MRPL52, KLHL7, BTBD10, FUCA1, BAG4, MDH2, ZNF548, TNPO1, LRRIQ3, SLC25A17, RABEPK, UTP20,
GSTT1, MED18, VPS50, GEMIN6, ZNF266, ZFAND4, RRP1B, ZNF767P, DDX23, IFT22, ABRAXAS2, MTCH1, RTL8C, PGBD1, RRN3, FCHSD1, UBE2D1, TMEM54, MARCHF8, MCUB, DPH1, RAD51, KBTBD6, NDN, NELFB,
GLRX3, IKZF5, ARL8A, GATAD2A, ARRB2, FBXO46, RBAK, COXFA4L2, TFPI, AKR1A1, EIF3A, COA3, LARS2, LOXL2, FBXO28, KLHDC4, NECAP2, FERMT3, RIOK1, NF1, SLC35A2, ARFGAP1, ZNF155, GLG1, REXO4,
GPS2, COQ9, CSTF3, GPATCH11, GPC2, DIAPH3, TIMM8B, DUSP23, UTP6, AFG2B, VCPKMT, TRMT1L, NRROS, CIRSR, TAB1, ELMOD3, DEPDC5, TBCEL, INTS12, BIRC2, ANO8, ASAH2B, PDZD11, R3HCC1, ZSWIM7,
ZC3H7B, ALKBH2, DCTD, FDX1, ADAM17, ZNF677, FARP2, EBPL, ETV2, MTHFD1L, POT1, HM13, LDAF1, NSMCE3, TPD52L1, EXOSC9, ZNF229, TOR1A, CHUK, COPG1, CREB3, GNPTAB, AKIRIN1, CENPA, WSB2,
TSPAN17, RLIM, MINDY1, ZNF225, NSUN3, TMEM161B, ZBTB11, BPNT2, GMPS, NDUFS5, TNFAIP1, INTS1, ZNF519, ZNF233, NDUFB10, FPGT-TNNI3K, ORMDL2, VIRMA, PIP4K2B, GIN1, ZCCHC8, ZNF343, TIAL1, RTL8A, METTL5,
STEAP1, HNRNPUL1, TUSC2, NDUFB6, PDCD4, MMS22L, RHOT2, TRPC3, DCP1A, TRUB1, PLOD1, ETFA, RPS16, CBX8, TUFM, RRP1, DDX47, THOC1, TSFM, RPS27L, ATP6V0A2, RNF166, SEC24D, PMS2, ANAPC2,
ERCC5, WDR59, ICE2, HNRNPA1L2, VMA21, FSCN1, NDUFAB1, HAUS3, SLC38A7, PSMC5, MCAT, MSRB1, PEX11G, RNASEH1-DT, GTF2F2, WDR83OS, PSAP, HLF, OIP5-AS1, PLA2G6, SZT2, PACRGL, RNF141, AHSA2P, FPGT,
TSPAN32, GNPDA1, ORC5, PITPNB, ADPRS, PELI1, PPHLN1, SLC49A4, COMMD2, DNAJC5, MRPL17, NICN1, QARS, EIF4A3, TSLIG3A, MIR632, SLC35D2, POLL, SDCCAG8, SSRP1, CCDC40, CDC27, METTL22, AREL1, IP6K2,
GOSR2, RPL23, SAMSN1, TTC23L, GSTCD, ATP6V1C1, MANSC1, RNPC3, PRPF6, SURF6, TRIM8, PPM1M, NPM3, NOD1, LARS1, ZSCAN21, GNB2, WIPI2, PHLDA1, HOOK2, GADD45B, PGBD2, SPRYD7, SNAR-G2, ZFAND1,
ALG6, NAA20, PDLIM7, DNM1L, NAMPT, RIT1, NBEAL2, ZNF230, UNC93B1, KDELR1, POFUT2, MRPS18A, HEATR5A, TMED3, RCL1, IQCE, ZNF493, IFT70B, FUNDC2P2, TTC9B, ATG14, FBXL18, NELFA, MIR3928, BCKDK,
GDAP2, UBE2T, SPSB2, EHHADH, GET1, CARS1, ZNF502, MSN, FKBP7, PUS3, PSME3, DRC4, MITD1, RNF130, ZNF621, NOSIP, MRPL28, SEMA7A, DRG1, MYL6B, ZNF626, WDR70, BACH2, DGAT1, ZNF638,
SLC25A37, SNHG7, ARFRP1, COG6, ALDH1B1, FA2H, PPP1R12B, CCDC180, FBXO22, PRMT9, SYT11, DNTTIP2, SLC35A1, DEPDC1B, EDEM3, MRPS21, ZNF879, EPOR, RAP2B, E2F6, MAGEB2, RANBP6, RPS6, UGGT1, ATG2A,
EEF1B2, MBTPS2, ETHE1, ZC3HC1, RABL2B, THOC5, VAV1, BDNF-AS, ZNF3, METTL3, LRRK1, UBE2S, ANKS1A, KRABD4, SLC35G1, ITCH, NSMCE4A, PLPBP, WDR31, POLD2, SP100, RHOC, PPP2CB, UTP14A, TIMM17A,
TAF13, VPS35, G2E3, NDUFB7, RNF10, TBCE, TTLL4, NDUFAF1, TOX4, ZNF275, ADPRH, TMEM101, TPD52L3, IRAK1, DUSP18, TRAPPC6B, NIPAL1, LRWD1, SPSB3, DHRS11, PRKCG, ARIH2, POLR2G, SCAMP2, GFM2,
ACAD9, ATG16L1, UBXN1, NDUFB9, ATP5PO, ADH5, ZNF18, ZNF837, TACO1, PIGY, THOC2, ZNF211, RPSA, PDIA5, TMEM185A, PLAGL2, ZNF490, INO80B-WBP1, SELENOK, SUPT7L, UBA6, TAF9B, STXBP2, KIF21B, TMEM65,
BCL2L2, TAF1B, FANCG, AHI1-DT, KIZ, KIAA0319L, ITGB1BP1, DNAJC24, SPTLC1, SYMPK, SIRT2, RPLP0, TMEM67, RB1, PRIM2, IRF6, FGF14-IT1, FSIP1, BBS12, DRG2, LOH12CR2, KIF14, RARS1, ATR, CBX3,
RFC5, STN1, MAP2K5, ATP23, METTL2B, POLM, EFHC1, NIFK, SCO1, CT45A6, ZNF587, ERO1B, RANBP2, MAP3K20, ZNF213, ACTL8, MYBL2, PRIM1, IER3IP1, CNIH1, BUB1B, DENR, ANO9, NHLRC4, SAR1B,
PEDS1, STX16, ZNF268, RPF2, DDX46, PEDS1-UBE2V1, PMM2, SNX15, GOSR1, PSMA8, ZSCAN32, NRBP2, RBBP9, HECA, LAP3, RAD54L, POLRMT, ITM2C, APTX, ZNF525, CDC16, COQ10B, APIP, OTUD7B, RRS1,
TPST1, NCBP2, SSBP1, PSMD13, CPLANE2, ACP2, ABHD17A, ACOX3, AGPS, CFAP263, FASTKD4, MIR3610, TTC39B, GPAM, SRPRA, CLK1, SNX9, BUB3, KARS1, TMEM150A, MND1, TYW2, SLC1A5, BRF2, RPIA,
GTF2A1, SPC24, BCL2L2-PABPN1, HIF1AN, ZNF692, PIM3, CCRL2, IFT43, PPM1B, ASF1A, TRIM61, CHCHD10, MED9, TIRAP, COX4I1, TP53TG1, COG3, SGPL1, SNRPB2, HSPA4L, IGSF3, RNF216, FAHD1, BOLA3, AKIP1,
TYW3, SRSF6, METTL18, ZNF605, GABARAP, UBE2Q1, HS1BP3, SNRPE, IGHMBP2, ABHD10, USP53, RNF139, THUMPD3, SYP, GINS4, LYAR, RIPK2, CIAO2B, AFTPH, STX16-NPEPL1, ZCCHC9, METTL14, LLPH, CHCHD7, NDOR1,
SH3BGRL2, PMPCA, YAE1, POLR3A, PLSCR4, LRRC8E, RALA, ZBTB43, SDHB, EGLN3, FBXW9, NCK1, MRPS28, CMPK2, DGKQ, LIPT1, SEC22B, NOA1, ZNF432, RAB11FIP1, NAF1, UCK1, CSF1, RRM1, SLC8B1,
SAR1A, ZNF222, CCDC77, MRPL51, VTA1, TPRKB, PTTG1, PSPH, TTC14, ABHD13, XRCC5, TMEM97, NDUFA12, TRIM6-TRIM34, ELOF1, GALNS, FBXW8, RNF41, TRIM37, SLCO4A1, FOSL1, ZNF350, MRPL38, SDHC, SAAL1,
NUP214, CHIC2, STK38L, POGZ, PSD4, FKBP1A, RNF185, RAI14, UBE4A, ZNF182, RMI2, SUOX, SPPL2B, ZNF26, MAP3K11, TMEM219, CSAG1, PTMS, RBSN, CGGBP1, UBAP1, FAM86C1P, CKLF, WASHC2A, ZNF224,
DYDC2, SLC38A9, ENTR1, TOMM22, SMIM26, OPN3, SELENOO, RNF103, GSEC, ERLIN2, TXNRD1, PRKN, SIVA1, CPNE1, FBXW4, SRRD, MRPL49, PPFIBP2, NEK8, UNK, ARHGEF18, ZNF43, ZNF883, CAB39L, TMSB4X,
MIOS, CCDC57, BBS7, XRCC1, NARS1, ANKRD44, FKTN, ERCC4, TRAIP, INO80B, RABGAP1, CNIH4, HPS4, ROM1, SLC29A1, FBXO34, ETNK1, ALG10B, PRKD2, INPP5D, TSEN15, TYK2, ZNF347, IFI35, GOT2,
IPO7, ARHGAP18, DPY19L4, ATL2, MIR4519, PDE8A, CCDC117, ZFPL1, CRY1, NDUFA10, PLPPR2, HEATR1, SUPT5H, CEP164, ARPC1A, PKIG, MNAT1, RAD51AP2, CCDC71, NTPCR, GPR160, INTS10, POM121C, RNF111, THSD1P1,
CHMP4C, PRICKLE3, PUM3, ELAC1, RTN4, ERI2, PPP1R14B, KTN1, PIAS3, CYP4V2, WDR25, TEFM, AMMECR1L, PLEKHA1, SLC25A15, FDPS, PLEKHM3, RSAD1, SRRM3, STX6, STYXL1, EDC3, COA5, IQGAP3, AFG3L2,
FAHD2A, USPL1, RRP7A, APPL2, ZNF576, ACSL3, ULK3, VPS13D, NUDT13, EDC4, PSMA6, UEVLD, NRM, NSL1, MRPL22, NOC2L, DNMBP, THAP6, POLR2K, ENY2, TDRKH, COMMD9, FHL3, ETFB, ZNF112,
EIF2B3, HAGH, ZNF724, STAT2, ACP1, RINT1, SPRYD4, XPNPEP3, ST3GAL3, FANCD2, ZSCAN9, ZNF500, DESI2, ZNF91, ZNF738, RIOX2, ZNF180, PDS5B, HCCS, CDK5RAP3, RBM12, SERHL, SPATA24, MRPS2, NTAQ1,
FUNDC1, TRPM4, AP3B1, BBS5, CCDC191, TRAPPC1, S100Z, CPSF1, KIFC3, TPP2, MRPL44, NF2, WASHC2C, CRLF3, GET4, ZNF765, STOML2
